Compound: HELIOMYCIN
Species: Homo sapiens
Database: DGIdb

Targets (4):
- BLM (BLM RecQ like helicase): DTC
- HTT (huntingtin): DTC
- MAPT (microtubule associated protein tau): DTC
- RECQL (RecQ like helicase): DTC
